GO term: nuclear speck organization
Species: Gallus gallus
Database: Gene Ontology annotations
Description: A process that is carried out at the cellular level which results in the assembly, arrangement of constituent parts, or disassembly of nuclear specks, a class of nuclear body in which splicing factors are localized.
Identifier: GO:0035063
Synonyms: nuclear speck organisation; nuclear speckle organization
Parent terms: is a nuclear body organization
Aspect: biological process
Evidence codes: IEA electronic annotation

Genes annotated directly (1):
- DYRK3 (dual specificity tyrosine phosphorylation regulated kinase 3): involved in, IEA
